Organism: Homo sapiens
Source: ChEA3 tissue library, hematopoietic
Content: genes co-expressed with the factor in samples of this tissue

Co-expressed genes (300):
CCNB2P1, GU182351.11, GU182357.6, RP11-38O23.7, NANOGP5, KIR2DP1, RP11-155N3.4, TRAV38-2DV8, CBX3P3, RP11-572C15.3, TRGV10, EXOSC3P2, KIR2DL5A, KIR3DL3, LGR6, CD3G, KIR2DL5B, SETD6, RP11-520P18.1, GOLGA8A, KLRG1, KLRC4, RP11-495P10.10, LATS1, CCT3,
GOPC, ARSK, RP11-4K3__A.3, TRAC, AC002310.17, RP11-240B13.2, RTKN2, FYN, RP11-302M6.4, NPY1R, KLRC2, TRIR, SRSF2, AC245100.1, KRT9, TRERF1, NANOS1, NFRKB, TMEM200B, KLRC4-KLRK1, FAAHP1, RPL30P10, PLAAT4, CTF1, AKR1B1P8,
ABHD17AP3, BLOC1S5, ZRANB2, RP11-90H3.2, KLRC1, TRIP11, SLC41A3, SLAMF1, EBP, VAMP7, SLC39A11, ASIC1, LDAH, PLCXD2, MYBL1, CEP78, RP1-96H9.5, CHURC1, BMS1P3, TMC8, RAB5A, SNRPA1, ALDH3A2, DCBLD1, MGAT2,
EML5, ITGAX, AL590763.5, ARX, MRPS11, OTUB1, WDR86, MMD, GAPDHP32, ANKRD37, SERBP1P1, CPNE1, LRP2BP, RPS4Y1, NDUFV1, RP11-173E2.1, SERTAD1, NINJ1, CC2D2B, TPT1P11, DPH5, SLC36A3, CKLF, MRM2, TCF7L1,
BHMT, TAF5L, CCL4, IL32, CNOT2, HSD3BP2, GCC2, EP400, CD209, PYHIN1, TSC2, RP4-800G7.2, PFDN4, TBX4, ZNRD2, CLEC4G, DUXAP7, TMSB4XP1, IL2RG, MRPS23, RP1-15D7.1, RBM43, GRAP2, RASGRP1, SLCO4C1,
ATP1A4, EIF1B, RPS6KB1, KIR2DS4, ZYG11B, RP11-249L21.2, IFRD1, ARHGAP17, TMPRSS11B, RP13-130D24.1, RBPJL, MDFIC, MOB3A, ULK4P1, TMSB4XP8, BLOC1S1, FBXO8, MCM10, TRPC2, MEX3D, RP11-490K7.4, AL023875.1, PGA3, TBC1D5, CCL5,
RP1-101K10.4, CRYGN, C16orf78, BACE1, FNBP1, RPL35P8, GNLY, ASNSP6, WASHC2EP, UBAP2, MOXD2P, RPL21P9, KCNJ6, CLTB, RPL23AP8, B3GAT1, TEX28, OR11H12, GTF2A1L, RP11-716D19.1, AGFG2, RP11-440G2.2, ZNF213, RP11-313I2.6, APOBEC1,
EP400P1, ZNF445, CFAP47, CTC-512J14.5, RPL37P15, PHC3, SCOC, RAB29, TTC14, ZNF48, ZC3H6, SRPK1, CRADD, MBOAT1, NABP2, TM4SF20, HTR1D, SWT1, GPR32, CH17-431G21.1, MATR3, LLGL2, WIPF1, RP11-11C20.1, OPN5,
SNAP23, WASL, RP11-331N16.1, RP5-1057J7.1, TMCO1, MTND2P7, MTCO1P49, SIGLECL1, TC2N, HM13, SNRPD3, RPL7P8, CEACAM3, RP11-395L14.17, RRAS2, NYX, SLCO6A1, B2M, PLEKHH3, SMARCC2, NPTXR, SLC6A14, TSPAN32, RP11-254A17.1, IRAK4,
FRA10AC1, CTD-2132H18.3, ELK1, STX16, RP11-451M19.2, TSEN54, MGC2752, RP11-2I17.1, HMGN1P36, U82695.9, NPPB, PLA2G4C, MARCHF2, STX8, ACTRT1, DYRK1B, CTB-167G5.6, NRK, CCZ1, C6orf62, CEACAM22P, RAD51D, A2M, PLPPR3, GBP3,
ADAR, DMBT1L1, CH17-333M13.1, SH3BP1, RP11-536C10.13, SH2D6, GPCPD1, SUMO2P3, RBM10, DHX34, CTD-2021A8.2, TTC27, RPS18P1, SLC25A34, RP6-166C19.14, ORC2, MTND1P10, TMEM219, AC006978.6, PIGBOS1, NDUFA3, WHAMM, CLEC4M, RNF180, RP11-699A7.1,
TFAP4, AC098614.2, TRIM3, ATP2B3, RP11-29H23.6, PPFIA1, GLRA1, HAP1, SPATA31F2P, PLSCR1, MRPL33, LRWD1, MAP3K12, BMS1P2, C2orf72, PIGS, GZMH, PPP3CC, OR1AB1P, TRBJ2-2, HPS1, SLC39A5, RP11-95M15.2, CBLB, MAP3K8

Transcription factor: DEAF1 (DEAF1 transcription factor)
